Organism: Homo sapiens
Source: Harmonizome dataset JASPAR Predicted Human Transcription Factor Targets 2025
Set type: transcription factor
Association: target gene-transcription factor associations predicted using known transcription factor binding site motifs
Measurement: association by computational motif search

Genes (2500):
GRK1, DACH1, ATXN2, KCNN3, KRTAP4-3, H4C15, DNM1, PHLDA1, KRTAP4-12, KRTAP5-7, KRTAP4-4, NAP1L3, MCFD2, STC1, KRTAP4-6, KRTAP4-5, FAM133A, KRTAP5-1, PAH, KRTAP4-11, NRG2, POLGARF, NEXMIF, KRTAP4-8, LONP1,
IER5L, GLS2, KRTAP5-2, TENM2, FAM174C, FBXO11, CAPN6, CCDC166, ORC4, KRTAP4-1, RNF186, IRS1, KRTAP5-4, EGFL7, KRTAP4-2, MPC1, UBE2L3, F8A3, RPS6KA3, NOTCH4, FEM1C, LRP8, IRF2BP2, REEP2, FA2H,
GLG1, EFNA3, SPAG8, DPEP3, GMEB2, SCYGR6, ELOF1, ALPP, ZNF860, PPP3CA, NPTXR, PRR20E, IRS4, THSD7A, SCGB1C2, ERN1, ALX4, N4BP2L1, CIROP, CNKSR3, FGD1, PPP2R3B, KRTAP1-5, TACR1, PROC,
CABP4, ZNF318, CHST1, NUP43, EDEM2, PLXND1, SCYGR1, HSD3B7, ETF1, TMEM229A, CDK5R2, NOVA2, HOXA13, ADRB1, GSPT1, SEMA7A, BACH2, SEPSECS, LINC02893, REPS1, LHB, RBM39, NKAIN2, SIGLEC8, CD163L1,
GHDC, TTC13, ARV1, PDF, MCC, PLBD1, BPGM, ADAMTS2, CLIC4, TMEM132E, ASTN2, ATP2B4, SLC7A4, SMIM44, LDLRAD1, TLL2, SCYGR3, RNF224, SHARPIN, KRTAP10-11, PXDNL, RBMY1D, PCDH10, GAS6, ERLN,
MCM7, PGPEP1, SLC16A2, PIP4P2, SFPQ, OPLAH, DNAJC1, IQSEC2, BCAP31, RANBP9, SBF1, SEC16B, GFRA3, RBMS1, PPM1H, IGFBPL1, NECTIN4, MZT2A, THAP2, THOC3, ORMDL1, HCRT, DLX2, CHRNA3, MAN1A2,
DEPDC1B, ZP4, SRMS, LRRC26, CCDC85C, STRC, FAM78B, TOR4A, H2AC11, LHCGR, COL4A3, NR1H2, TGFB1, CEBPA, ANKRD34B, CD209, SOHLH1, AKAP7, LRRC47, SH3KBP1, ECE1, TPSG1, SRPX, SLC9A7, NPHS1,
STK24, CHKA, NPPB, PDE4C, GLT1D1, CD93, GALNT18, P2RY8, FXYD2, USP48, TMEM117, NBPF10, FRAT2, BRI3BP, SBDS, XPO1, CEP350, CEP152, NES, ANXA8L1, NOTCH2NLB, KSR2, C1RL, DALRD3, GET4,
BTBD17, ALLC, CACNA2D2, KRTAP1-3, KCNMA1, FBN1, POMZP3, POLK, CH25H, CERS1, MNX1, COL20A1, HID1, TSPAN32, DDTL, KMT2C, ZZZ3, ATP2B1, TCERG1L, SPDYE10, DEGS2, SCARF2, KRT33A, ARL4C, ST8SIA6,
ENTHD1, NSMCE4A, KIAA0408, PHGDH, CSNK1A1, OXT, RNF228, PGAM2, MAGI3, ANKRD44, RERE, SCO2, SETD1B, MIA3, ARHGAP35, ASPH, GRM5, SLC47A1, ZKSCAN2, FAM171A1, FUCA2, CCN2, HEG1, CDKL5, THSD8,
CHDH, CHAD, SCYGR7, CCSAP, KRT6A, PDIA2, ACKR4, CTNND2, TM9SF3, LPCAT4, DNER, FXR2, DDX28, DUSP12, NLRP2B, WBP4, ZBTB47, CFAP298-TCP10L, SLC2A13, MMP1, CYRIB, KBTBD11, LLGL1, RASL11B, ZZEF1,
GLRB, STRBP, PDZD2, NAAA, CIAO3, CSNK2A2, INAFM2, ADM5, AGA-DT, VTCN1, MYEF2, PRKCA, CCDC122, METAP2, YIPF2, RALGPS2, DPEP2, TIMM10B, ARFIP2, ADAMTS8, PERM1, DNASE1L2, UCN, KCNK9, KAT2B,
CGB8, CGB3, LRP11, FBXW7, DSCC1, METTL26, TXNDC11, SMIM14, SNX14, SLC7A11, CADPS, RNF19B, PHF21A, KIAA1549, SPPL2A, LNP1, TOMM70, IRS2, NAT8, COX18, IQSEC1, DMD, SULF2, CCDC188, CADPS2,
TTF2, ADCY9, CLCNKA, RIMBP3, NPAP1, SLC34A3, MIS18A, RIMBP3C, WDR97, BRME1, IFFO2, SSTR5, FAM89B, KRT31, ANKRD36, SSX2IP, FAM20A, GNG14, TMEM52, NTNG2, SFTPB, USP51, USP5, PRKCSH, CD248,
CTXN2, CBFA2T3, RAX2, HHEX, JMJD8, PLA2R1, RAB23, CELF5, CCDC9B, COG8, SCYGR5, BHLHE22, POU4F1, PRPH2, DUSP3, RPP25L, D2HGDH, KRTAP17-1, ALPG, VWF, BCL11B, AMER1, SLC27A5, BCL6, ZNF526,
RPL30, PMS1, KLF14, ZNHIT1, HECTD3, MEGF10, UBE2Q1, DYRK1B, TUB, ISM1, ELANE, TMEM121B, TP53RK, TERF2IP, ARTN, KRT6C, VDAC2, DISP2, AQP3, PSME4, SCPEP1, TMEM80, ARL2, ZNF280C, GAL3ST1,
ZSWIM6, CMC1, GPR152, LCE3A, MAP6, ANKRD17, NCAM2, ZFTA, TRAPPC2L, SCYGR8, ARHGEF37, STXBP6, TSC22D4, PARP15, FMO4, JAG2, PRPS1L1, ZMYM5, TET3, PLAUR, LENEP, CPZ, GAL3ST4, TMPO, BTBD9,
NMRK1, SAPCD2, DRC11L, OGFRL1, PIP5K1B, SYTL4, SPNS1, NTN5, STAMBPL1, AMY1C, KALRN, REV3L, LEPROT, RIPK2, CDH2, SLC25A6, PDE5A, CFAP298, LENG8, ACE, SOX3, SBNO1, DMKN, SNX19, RORA,
MAPRE2, MMP17, NDUFA2, PTPN23, RASL12, KBTBD13, CTNNAL1, APOB, ZBTB2, FITM2, SLC35D4, KARS1, ZNF697, KCNE5, GRB2, N4BP2, AGPAT2, CA10, PLPP6, SLTM, HAGH, NMU, TSSK3, RSAD2, DMPK,
NRG3, DDX24, IFI27L1, RNF113B, SSH2, TSTD1, GFRA4, RGS9BP, KCTD8, SYNJ1, EIF3G, PKN2, PTPRN2, CACUL1, AMFR, CCDC154, NADK2, GRSF1, RABGEF1, LTB4R, FAM131A, CIDEB, SPTLC2, CYB5D2, PLCXD1,
TNFRSF25, NUGGC, RCAN2, CST4, RBFOX1, SLC4A1, MIS12, HGFAC, F5, ITM2C, PERP, PLA2G2F, MCRIP2, SLC43A1, FRRS1L, STXBP2, CNOT6L, TARBP1, GNA14, PARP12, UPK3BL1, RPS21-DT, SLC30A2, GFY, PTH2,
PVRIG, YTHDF1, KCTD12, BICD2, ANKRD50, DNAH2, DYNC1LI1, CLSTN2, NPY4R2, NUP210, IFT70A, TMEM221, UBE2O, JAKMIP2, PDK3, LARP6, NAA30, GAB3, RBL1, MINDY4, PDE1B, ADAD2, AOC1, THEM6, PTGDR2,
UBE2M, SLC12A1, TBX20, YIPF1, ADRA2A, GALP, DSC3, MMP28, RTN1, FIGNL2, TNS1-AS1, KLHL31, KRTAP19-2, KRT81, FAM120C, CHSY3, SLC35G1, C1QTNF12, TMIGD2, ZNF281, ZNF85, RBM4, ITGA8, POTEA, ZBED1,
DHRSX, STRN, LRRC74B, FAM135B, RPRML, SMOX, SP3, ZMAT3, KLHL2, EN1, BOLA2B, C1QTNF5, WFIKKN1, IL12RB1, PLA2G6, ATP6V0C, MMP11, EPHA1, MYO1E, CD300C, H2AC6, EPB41L4B, H2BC4, NPIPA6, MAN1C1,
MARCHF4, FAM131C, APOBEC3F, MPP3, LRBA, TMEFF2, FLOT2, FOXN1, ZBP1, SMARCC1, PPP1R1B, SEL1L3, KCNMB3, FOXD4, C1QL3, IGFBP7, TMEM175, GAK, MX2, SLC30A1, FAM25G, FLT3LG, ZNF804B, KRT34, EPX,
ZNF384, CTRB2, FARSA, SLC39A13-AS1, SMTNL2, ATL3, LAGE3, NDUFA1, RNF113A, ADAMTS18, DIPK2B, TYW1, KRTAP1-4, BCAR1, P3H3, SH3BGRL, ACOT9, EIF4G2, DHX29, MTREX, TTLL10, TTBK2, PCSK7, CD109, MPG,
PDLIM4, CNIH3, VAMP1, LEP, BRDT, NSMCE3, PDE4A, SLC25A47, PRR18, GAN, PPP1R2, GALNS, KRT33B, ANAPC10, SLC20A1, MKKS, KRT36, IL18BP, SH3BP1, ABCA2, SLC43A2, ACSF2, ERICH1, VN1R2, HSPD1,
ZNF213, CENPX, SPARC, CAMKMT, PREPL, SP7, PCNX2, HSPA14, CDNF, MSANTD7, SLC9A5, FBXO42, SZRD1, CAPN10, BLOC1S3, CEP295NL, FOXD1, RNF14, SNX13, SEMA3D, LOC100996750, PHETA1, TRPC4AP, CPEB4, MAP2K3,
LRFN4, IL1RN, RNASE11, SMIM22, SEPTIN12, LRRC73, LTK, ITGA5, FBXL15, ELOVL7, PTK7, PAQR9, PVALEF, CRISPLD2, TFEB, CYP4B1, IL27RA, PTH1R, VASH2, MAFB, CNTN4, MXRA7, GADD45GIP1, SLC4A11, CDC42SE2,
RNF216, BCHE, XIRP1, KCNH1, PUSL1, MAGED4, SPG11, PLPP4, SCYGR4, CLPS, HTR5A, KRTAP19-7, RIPPLY1, LAYN, PI15, MTLN, RAB4A-AS1, ARRDC4, LRPAP1, PDE8B, LCORL, IPO13, GOLPH3, TSPYL5, SYNC,
LNX1, MUL1, KCNG4, HTR2A, KIAA0319, TSPAN16, APLN, USP4, TRIM35, PTK2B, MAPK11, NUTF2, GMCL1, CIMIP2C, PLA2G10, KYAT1, SLC4A3, SMC6, AGXT, TECPR2, CINP, FBXL17, FZD9, P2RY6, REPS2,
OLFM3, UVRAG, SMG5, SLC44A1, MUC1, SCAMP3, CPA6, MYO19, FOXB2, GAD2, CD48, SAP25, MOGAT3, CDK9, PHYHIPL, HRNR, PEX39, SOX15, CYP2W1, SACK1G, KRT80, CALY, DHFR, HERC1, CTDSP2,
IL20RA, KRT17, GOLGA8R, GOLGA8O, QSOX1, COBL, ACTC1, FOXO6, IKBIP, VCPIP1, KCNK4, AGTPBP1, POMGNT1, DARS1, PPP6C, IL17RB, TACSTD2, CIMAP1C, DCANP1, SENP7, GPC5, SAMD1, ZNF80, ANKRD37, ONECUT3,
SACK1A, ZNF124, COLGALT2, BAD, ZNF287, GPRIN3, KRTAP4-9, TBC1D3G, DUT-AS1, IL17RA, LRRC7, KCNC1, PACC1, KRTAP9-1, SND1, A1BG, HCFC1R1, SEL1L2, EOGT, WFIKKN2, GPR17, APPL1, PTGIS, SACK1E, TBL3,
TTC3, IL15RA, CTSF, GLRX5, MAMDC2, EIF1AX, TIRAP, USF2, SIGLEC12, KRT6B, DMAP1, VPS37A, NFIX, ANGPTL8, NPY2R, MCU, NAALADL1, GUCA1ANB-GUCA1A, USP2, FRMD1, TWIST1, RRP1B, UCMA, MED4, KCNK15,
TPM2, CDKN2A, SLC25A22, NANOS3, ZNF423, PHLDA3, FAF1, CDKN2C, CLIP1, SLC15A4, AFF2, SPATA25, LHFPL3, TM9SF1, VWA7, ACTR3C, GANAB, RNF223, MTCL1, TMEM150C, CRTAC1, MFAP4, OAT, SIGIRR, AGFG1,
SPOCK2, LILRA5, SRGAP2, GDI2, CADM2, GLP2R, GSG1L2, SLC22A23, UBL3, NCALD, CDCA7L, PRSS53, PEDS1, RPL22, RRP36, PLPP7, RNF144B, PODN, ELOA2, CDK8, ANKRD2, BEND7, OMP, C1QA, PBK,
XPA, RNF39, LDHD, CD320, PRKACB, SIGLEC9, TMEM65, CKM, FUT6, CDH15, BCLAF3, MED14, SELPLG, KREMEN2, POU3F1, CERS6, PABPN1, ATP6V1C1, IL2RB, MPC1L, MIPEP, GLI4, LGALS1, FREY1, TINF2,
TOR1AIP2, EXOC8, CLCN7, JMJD6, CDH17, TSLIG3A, ANKS6, LRSAM1, BRICD5, GPR37, FOXD4L4, ENDOV, SSBP4, KDELR2, EEF1AKMT4-ECE2, NRAS, MTA2, DNAI3, PRKCB, CD2BP2, EMD, HASPIN, ARPC5L, EZR, CYP4F2,
LIM2, CACNA2D4, HCN1, SLC6A16, BRD1, TXNL1, FBXO33, KIF21A, LRRC4, HHATL, XYLT2, CLEC3B, RTBDN, RASGEF1C, TNFRSF18, GPD1, VNN2, FANCF, ZNF395, SLF2, PADI1, APOBEC4, TFF2, DIABLO, MYL9,
CCZ1B, RYK, NCOA3, XKR6, CSF1R, CPOX, TACR3, MMACHC, LOC102724428, ELAPOR2, QRICH1, PRXL2B, FYB2, MKRN2, MLLT3, NAXD, CACNA1G, ESX1, KRTAP9-7, LRP5, STK4, ARHGAP9, RAB40C, CDH9, APOBEC3G,
COA3, RC3H2, ANK3, COL22A1, ACYP2, PSIP1, ZNF557, CARS1, NTN4, COLEC12, SEC14L2, SH3GL3, TSPYL4, ZIC5, HNRNPU, ACVR2A, HEATR3, KHDC4, RRAGC, DRAP1, AK8, BOD1, NPIPA2, RASGRP2, GSG1L,
FZD4, LGI2, PLD5, TMEM9B, ERP27, IGF2R, MTMR7, NPDC1, TTPA, UQCC4, PCDH7, ADAM33, SEPTIN11, PXDN, ARAF, MXD3, KCNIP2, ANO9, PPP2R3C, COL4A4, RC3H1, CXCL5, PKP3, LAPTM4A, OR51Q1,
UBA2, PLPPR1, OBSL1, AURKAIP1, SLPI, NDUFB6, UBE3A, COA8, S100A1, KMT2E, ABR, ANKRD27, FOXD2, ZNF77, GPIHBP1, CCDC27, FXYD4, ZBED3, FAM111A, H2AC19, NBEA, EGLN1, VPS13B, ZMYND10, TAGLN2,
NUDT19, ZNF75D, ZNF449, FFAR3, ACVR1, UPP2, SCARB1, ZNF600, CHURC1-FNTB, LHX6, WNT6, PTTG1IP, NACA2, TRIM25, IRF2, SPAG9, CAMSAP3, RAP1GAP2, CSK, CPNE9, GNPTG, XPO7, IGFN1, KRTAP16-1, NLRC5,
FIRRM, NDUFA6, DCHS2, BEX2, ATAT1, KCNK12, KRT24, BRD4, PSMB7, KIAA1191, HNRNPA2B1, POU4F3, NGB, CXCL1, SLC6A4, TNFSF9, SLC22A16, FIGLA, TREX2, EPOR, POLD1, COL12A1, ALOX15, REEP4, CABP5,
MYOM3, NR0B2, PPP1R26, PKN1, GMCL2, ELL2, TMEM86B, TFF1, CCDC106, ZAP70, CDK4, HOOK3, GPR179, SNTA1, UBL4A, CCN4, NDUFC1, EPHB4, ARID4B, TADA2B, SNX3, CCL20, DUSP4, DCST2, DCST1,
FGF13, LRCH1, NUP188, DOLK, PCDHB16, FHOD1, ZNF486, SPATA4, SPATA12, ZNF367, KLHL33, ANKS1B, UGT1A1, ATP8A1, EDEM3, ALDOB, PRDX2, NTN3, ZFPM1, CYP4A11, VASH1, DIDO1, S100A9, KRT14, CHRNG,
ERFE, CLIP2, AMY1A, MAP7, TMEM47, CARD16, PGAM4, MFNG, ZNHIT2, DESI2, NRN1L, ZYG11B, SEC14L3, TRPV2, ITGAM, MOSPD1, VCF1, SCRN3, CIRSR, IDH2, OLFM4, PHAF1, BLOC1S6, SULT2B1, MAP2K7,
H3C7, SNRPD3, GUCD1, CXXC1, SF3A3, NDUFA10, BATF3, ST8SIA2, ASB16, MCM9, DDIT4, UBE2V1, THBD, BPTF, SYT14, EPS8L2, RNASE1, ZNF723, COL18A1, ALPK2, ARHGAP17, TPM3, SOWAHB, LOC107985101, TNFSF15,
RPL6, KLK10, MATCAP1, MRPS34, UBALD1, PRSS51, MUC6, VLDLR, ITPR2, GINS2, ALPK3, ISG20, MOXD1, EPC2, PYCR1, DICER1, FABP1, POLDIP2, VMA12, PPAN-P2RY11, ANAPC1, LRRC14B, SRD5A2, SLURP2, CLYBL,
NFE2L2, GLIS1, KLF4, LPIN3, RHBDL1, TLCD4-RWDD3, GLI1, FOXD4L6, RASGRP4, WSCD2, GNAL, ADCY5, RCOR2, FILIP1, IL17REL, TRMT61A, CLDN9, NEK10, UGT1A7, LRRC8D, PANO1, CALML3, GXYLT2, LIN9, NUP88,
ARRB2, VCP, ADAMTS5, PHF13, BOD1L1, RGS8, KIF22, DNAJC17, RPGRIP1, TUG1, MORC2, PPHLN1, YAF2, DOCK3, ECPAS, HEATR1, C8G, FBXW5, ALDH2, PAXBP1, CPSF7, SDHAF2, HERC3, P2RX5, FTSJ3,
ZNF835, LYN, TNPO1, PRR15, ERC2, UBE2G2, ERCC4, KRTAP1-1, TUBA3D, VGLL3, RBFOX3, ROCK1, PYM1, FBXO5, SCT, POLR2J3, PRKAR2A, COL11A2, LAPTM5, F8A1, F8A2, NASP, NFS1, ROMO1, MCCC1,
CXCR2, VAV2, NT5DC3, SSTR2, KDM7A, TNFAIP1, IFT20, SESTD1, TRIM6-TRIM34, PACSIN1, CACNG5, GPR135, SSR4, RXRG, ALK, TZMP1, ASMT, KRTAP19-1, ALDH1A3, ZNF431, ZC3H12B, ZNF141, CAMSAP2, CAMKV, TPRA1,
GSTT2, ATMIN, MINDY3, CCNL2, ZNF878, OSBPL7, CASKIN1, IGLL1, LHX3, IKBKE, TRPV3, CHMP4C, SH2D3A, FANK1, DHX32, POTEF, PRH1, SMIM10L1, TAS2R14, FGF16, ABCC4, GNA15, MCTP1, NOL12, LYZL6,
COL9A2, ECHS1, SLC22A25, TPGS1, MYCBP, TGFBI, KLHL36, LRRC25, RAPSN, SAXO6, PRDM11, RBMY1B, PPM1F, FKBP10, P3H4, ZNF654, OSBPL11, FNDC5, SFTPA2, C5, CNTRL, PPP1R17, DOK4, PRKAA2, PLPP3,
LRATD2, UBL5, NEMP2, SOX12, EBF1, NPPC, TRIM27, BARD1, ANXA5, EXOSC5, BCKDHA, EGR3, YPEL5, SLC35D3, SQSTM1, MGAT4B, GDNF, AAR2, RBM24, ANKRA2, SELENON, CRYBG3, CCDC33, LILRB5, FLNA,
OPALIN, ST8SIA4, KIAA0825, IGDCC3, AADAT, RXRA, SLCO3A1, FMN1, RAMP1, BIRC3, KHK, TBKBP1, LINGO4, WHRN, KLF13, EIF3D, RBAK-RBAKDN, KRT35, PLA2G2E, TSPAN31, EGR4, ZNF90, TCP11L1, PLXNB3, CCPG1,
PIERCE2, LOC112694756, CYP26B1, STAT5B, TTLL11, SYNRG, RP9, BBS9, TMEM256, FOXF1, CPLANE2, RANBP1, FBXO28, CCDC112, DNMT1, S1PR2, CTAGE1, PLLP, ATPAF1, DEFB119, ZNF148, SIGLEC16, GAREM1, TBC1D3K, TBC1D3E,
FOLR2, IDH3G, DHX8, DHX58, CARD9, TAF11L7, PIK3R5, ABHD16B, DOCK11, PAPLN, LCN10, PLCH1, P4HA2, SUSD4, POLR2C, HES4, SNRPD2, SEMA4A, LCE7A, ANKHD1-EIF4EBP3, PROP1, GTPBP6, RNF182, SRGAP2C, COL4A1,
SLC25A3, PIGP, FASLG, TMEM64, NECAB1, GUCY1A2, NSMAF, MRPL14, HSD11B2, HSFX1, CNTNAP3, NBPF15, LGI3, SFTPC, TMEM79, BCAT2, SH2B2, SLC24A4, DCLK1, MYZAP, SERPINA9, CAMK4, GKN1, RNF38, RAP1GDS1,
TRPM1, CGREF1, KAT2A, PAX6, SIX2, TBC1D24, PSMC3IP, TRPC1, SLC14A1, PLA2G4F, ENGASE, MTMR12, LRRC3C, KCNK7, UNC119, FAM50A, BRD10, MPST, FGF11, DNAH1, APBA1, FOXJ2, JAZF1, PPP1R18, SYNDIG1,
FSTL5, AP1S3, ANKRD29, EIF4EBP3, ZNF782, GGH, NUP50, SYT6, DCUN1D5, TREM1, TCEAL6, CD164L2, LHFPL5, SPATA17, PHF12, ADCY4, PDZD11, HIBCH, CCDC6, SPOP, PRR20G, MPV17L, RETN, ADAR, GMIP,
SPOCK3, OR7G1, TMEM182, SLC67A2, ZNF821, APAF1, TDRKH, HDAC5, PTCD1, ATP5MF, ATP5MF-PTCD1, SEMG1, CUZD1, FCN1, ARID3B, FAM120AOS, RELA, KRT84, PRKAR1B, CLCNKB, CLSPN, OSER1, DEUP1, GRIK4, WNT5B,
RPS6KA5, FCAMR, MSANTD1, GRAP, ADRA1A, VSIR, ANTXRL, LYSMD4, TRPM3, KRT15, PRAM1, FYCO1, TM4SF19, ACADL, PCP2, ZNF521, MTIF3, EEF1D, FBXO21, CDV3, CHODL, COQ8B, TMEM134, LGALS7B, CCDC187,
HINT2, BRCA2, SCGB1D1, ZCCHC2, ZACN, SCX, RIOK3, CTRL, KCNK6, FBXW12, PEF1, SURF4, STKLD1, PRR7, LCE6A, TMT1B, COMMD7, ARMC5, HAGHL, TRIM38, KDM6B, STK39, RNF166, CTU2, IFI27,
DOK3, HLF, TOM1L2, ICMT, TEF, CEND1, ANO7, FAHD1, KIAA2013, CASP8, CIPC, TUBB8B, ZNF44, GOLIM4, FHL2, ATP6V0B, IL22, CALML5, CYFIP2, GP2, LMTK2, GC, SVBP, CPXM2, MANBA,
DUSP6, GOLGA8K, NMNAT3, CNNM2, GABRR2, IGF2, AQP12B, DTD1, DSCAM, RBMY1E, GEMIN6, SRSF7, MOB3B, TRIP10, TREML2, ZXDC, LKAAEAR1, ABCF1, PABPC1L2B, UCN2, RAMP3, PODXL2, NID2, CCDC88C, XRN1,
LZTR1, POLR2E, TECPR1, NETO2, FREM3, COLEC11, ETV4, SLC13A3, SPRN, DEF8, RPL35, PDZRN3, CLDN17, LRRC34, MAD1L1, NKX2-3, SLC50A1, SDR42E1, LENG9, DAW1, AKAP4, LY9, ADO, STXBP5, CALHM2,
SRPK3, CCDC78, TUSC2, LRRD1, KCNJ9, UBE2D1, MEFV, LTF, DENND4A, DES, MTCL2, PKD2L1, ATP10A, RBMY1F, RETREG3, PTER, KRT85, TSPAN33, TYW2, FNDC10, LRRC18, PI4K2B, GCH1, MAS1L, LYSMD3,
ADGRV1, CENPN, MPDU1, ZDHHC6, AGBL1, GAS2, F13A1, UROD, CD8B2, EPS8L3, ENOPH1, SLITRK2, GIPC1, LCMT1, CALB2, PSMA5, TMEM89, CTBP1, NAP1L2, IQCF1, ATF5, PAWR, PTX4, SULT1A2, KRTAP11-1,
FGG, OR10G3, CHRNA5, HOXC12, PROCA1, STEAP1, LY75-CD302, CA9, RGPD1, PTCHD3, FTCD, PRSS22, METAP1, LYPD2, GNPNAT1, RBM20, APPBP2, SNX33, MC3R, GSC2, GLI3, RGL4, KNSTRN, NRARP, SH3GLB1,
ALDH7A1, NDUFA13, DNAAF5, FAM174A, DEXI, SNAPC3, CEL, SARDH, HNRNPDL, LRRC24, ZNF506, CIMAP1D, SMIM19, CFHR3, DLG5, SLC25A4, DLL1, VIPR2, RNASE12, KRTAP13-3, UNC13C, GMNN, RHOT2, TXNDC16, C1QB,
GAS2L2, ANKRD30A, GSK3A, IQCF2, RBM26, WWC1, GCLM, SIL1, SOX17, GALNT15, HTR7, LZTFL1, CD99L2, GPT, GANC, EBF4, DCTN3, ADAMTSL4, SORT1, POLR1A, SCYGR2, SLC6A7, GPR61, CD68, TMTC1,
TNFRSF11A, VMO1, RAB22A, LTB, YWHAQ, TRDMT1, PUM2, OGT, CD79B, ARFRP1, DSE, RTN2, SERPINB8, POPDC1, TFAP4, KCNK3, TMCC1, POGLUT3, MROH1, INPPL1, PRLR, PPY, PIP4P1, ATE1, GOLM1,
PIGM, EEA1, ADAM23, FAM13A, LONRF2, PRDM7, GRIN3A, PTP4A3, UBE2Z, EIF2B5, MARK1, CWF19L1, RECK, CS, PCDHGC4, KRTAP12-3, LEPROTL1, CCER2, FAT3, EHMT2, HNRNPC, MUCL3, TMEM238, PRDM6, LRIF1,
CENPS-CORT, SYT13, PSG8, CEP63, ERCC5, MICOS10, LBX1, SCRIB, MDGA1, PGA4, PGA5, FTHL17, XKR8, MEIG1, TAS2R19, FGFBP3, USP17L3, USP17L2, USP17L8, HHAT, MRI1, COL23A1, ZNF804A, TMEM101, CC2D1A,
TARS2, KRTAP21-2, AKIRIN2, RASGEF1A, NCOR2, TNK1, ANKRD28, DEFB116, CYP4V2, EIF4G3, PTPN14, TAOK3, PVALB, CCDC87, CCS, VAMP3, ASB1, GLRX, HOMER2, SF1, ARHGAP30, GREP1, GAPDHS, TAF10, CD47,
SEC63, BRIP1, GPR108, RNASE7, CCT7, SPATA31E1, VGLL4, PMPCB, LRP3, ZNF593OS, MPRIP, SH3GL1, IL7, PMF1-BGLAP, NAMPT, HDAC4, PDCL, ADGRG5, WDFY4, INTS12, TMEM154, NADK, CFL2, SYT3, IL16,
RASA4, ZNF75A, RNF214, LMAN2, HACD2, PHPT1, AK1, FAM163B, CDH23, PIP5K1C, ADAM2, DUSP9, IPO4, CEACAM5, PKMYT1, PIANP, IL24, TEX38, FUCA1, SAT2, TENT4A, NEUROG2, CC2D1B, PRADC1, COL1A2,
UNC79, BTBD7, CCDC163, CELA3B, MRPL40, SAMD4A, UCP2, STK26, SSX1, TIGD7, SDF2, B3GNT4, NUDT5, MAGI2, PSD3, ACTR2, CCDC191, KIF3C, ITGB8, TSR3, MT1HL1, PTGES3L-AARSD1, PTGES3L, RUNDC1, NANOS2,
SIGLEC7, PYDC1, SLC1A6, SUSD2, HS3ST5, DLEU7, TMEM140, IL6ST-DT, C1R, C1QL4, ATP9B, LEMD2, TNNI3, ZNF138, MAGEB17, ZSCAN4, HPS3, TVP23C-CDRT4, RASA2, MFSD2B, FUT3, ZNG1B, ELAC1, SLC19A1, ESCO1,
PDGFA, CGB1, CNRIP1, SIRT7, UQCC3, CADM1, ALG12, CTSD, ADH7, MARCHF5, MRPL30, TMEM130, BOK, PGAP4, NRDC, SNX20, NCR3LG1, PDZK1IP1, MELK, ARHGAP22, VAX1, AKR1B1, ZNF507, ZC3H6, RBFOX2,
NAP1L1, PCNX4, MAP1LC3B, NELFA, GABARAP, SFXN2, ZNF699, DAPK2, GBX1, KLHL18, MMP26, S100A7A, USP25, CCDC22, RCC1L, SDCBP2, ZNF197, ZNF14, ZCCHC24, FAM236A, GPC1, SLC12A2, NAA38, LCE3E, AKAP10,
IRGM, RNF138, QTMAN, KLHL24, PTK6, ANKRD33, TMEM151A, TRRAP, BAG5, DMRTC1, SREBF1, KRT2, RBM18, SLC28A1, CCNDBP1, NUMBL, TTC24, TSHZ3, P3H1, RARRES1, MFSD1, RAET1G, EPN2, TENM1, SCFD1,
SLC35E1, MSANTD2, MPHOSPH10, MCEE, TMEM145, ZNF704, MACROD1, TSPEAR, PRDM4, SMAD9, MATN3, PDE1A, ENDOU, CCDC9, FAM43B, GPR78, ADAMTSL3, EPHA6, CNTD1, RPL18A, EFNA4, EFNA4-EFNA3, NID1, AP5B1, PPP1R3B,
PHOSPHO1, TREH, SLC6A1, SLC22A2, AKAP17A, RASSF6, DHFR2, SYBU, STARD7, UXT, CASKIN2, KCTD2, NBPF14, RAD54L2, RPAIN, LYNX1, MBD3L3, BHLHE23, RASSF1, ADORA2B, HCN2, HSDL2, CENPE, KCND1, RHBG,
ANK2, POU3F2, NATD1, TLE7, TP53I13, ETV6, NPRL2, IER3, DGKG, XKR4, ANHX, ZFP37, NUDT21, ELOVL5, CTXND1, ERH, BTBD19, AK7, CENPT, MEX3D, RAET1E, GP1BB, RER1, TIA1, KRTAP13-2,
DCAF6, SFXN3, BUB1B-PAK6, CRACR2B, RAB3GAP2, YWHAH, SLAMF9, DNAI1, OPA3, GPR4, SLC29A2, LHX2, MAP3K21, NFIL3, ADD2, RBM15B, BAZ1B, ANKRD20A1, RILPL2, P2RX2, RFNG, ATP6V1B1, RPL15, SAAL1, SSUH2,
OBP2B, LDLR, EDN3, IL18, GAS1, NOXO1, KRT82, NAPSA, STX5, PACSIN2, ARL17B, C1QTNF9B, USPL1, RPS2, KRT18, IFITM5, CRAT, IFT70B, MALL, PUF60, MBL2, KPNA6, PFKFB4, LRRC23, SCRN2,
TP53BP2, UBE2QL1, USP6NL, EOMES, KLHDC9, ECI1, USF3, SLC6A20, TADA1, TNFRSF17, SYNGR3, SEMA3E, DIRAS1, ACSF3, ZAR1L, WHR1, TMEM95, MARS1, OSGIN1, PNMA8C, AURKB, KRTAP6-2, RAVER1, UBE2K, UBA3,
SHISA3, NR0B1, MEMO1, PRORP, DGKI, APOBEC3D, SLC25A34, PIK3C2B, CD247, GPX3, NOL4, REEP1, MAN2A1, VPS50, XPNPEP2, PTPN12, ARF4, ELMOD2, RPL12, TET1, PTBP2, SCGN, OSR1, OSTF1, VWA5B1,
ZHX1, RNF7, SCGB1D4, CD302, SLC7A6OS, PRMT7, SPACA9, DDN, S1PR5, LILRA6, POLG2, CNBD2, LCAT, OXNAD1, EVX1, KRTAP23-1, TBCK, OCIAD2, PM20D1, INO80, HOATZ, CPXCR1, INTS15, ST20-MTHFS, FCGR3B,
BACE2, ST6GALNAC2, MTERF4, TRAF4, ZDHHC13, CWF19L2, BSN, PRLH, AQP7, SMIM47, CALR, ARSH, DLX5, RICTOR, ADARB2, KLC4, JRK, TEX13B, ZNF517, HIRA, FFAR4, NHLRC1, PRKAG1, BAHD1, ANKRD46,
MRNIP, ENO2, SPOPL, FKBP2, MRPL10, CACNA1H, RNF141, FECH, GPLD1, SLC25A18, MYOCD, POTEJ, REXO2, RPL7, INTS4, ABHD18, PDCD7, CDK20, CAMK1, LYPD3, THAP12, SLC52A2, HIGD1B, ZNF260, RBM48,
IRF2BPL, LRCOL1, TMEM114, FGF4, NFKBIL1, SLURP1, ITIH3, ENO1, MEI1, MBLAC2, HPGD, YWHAE, EID1, TNPO3, PTPN11, CLDN19, NOMO1, TBXT, ASTL, PPP1R9B, PRR15L, DOC2B, CDYL2, CFDP1, KIF25,
PPP2R5E, HTR3A, FADD, NUDT9, USP30, ZNF117, ERV3-1, SHISA5, TBC1D3I, BARX1, NGFR, PTPDC1, UBE2H, GALNTL6, FAM187B, MEGF9, TMEM168, CALCA, TMSB15C, PDHX, NOA1, POLR2B, TPBGL, TRIM62, BORCS5,
SRRM5, HSPA1L, CLN6, CPPED1, HRCT1, RABEP1, NICN1, ASCL2, MYMK, AMPH, TOP2A, IFNL3, PRDM16, RHOBTB1, CFB, SFTA2, BDKRB1, SLC1A5, ANAPC2, ULBP3, ZNF823, STX1A, SECTM1, LPAR2, METRNL,
ZNF93, SIGLEC10, PRR22, TRIM11, ADAM11, BMP1, CFH, USH1G, DENND6A, ITGAE, STEAP3, OSBPL2, THAP7, TMEM244, YDJC, PLEK, BAIAP2L2, GPHRA, SLAMF8, MUC2, AGAP6, VDAC1, TUSC1, CRYBG2, ERI3

Gene set: FERD3L
Fer3-like bHLH transcription factor.  (NCBI Entrez Gene Database, 222894)
Link: https://ncbi.nlm.nih.gov/gene/222894
